# cardiac muscle cell development

Organism: Danio rerio
Source: ZFIN single-gene phenotypes, by affected structure or process
Aspect: biological process

The process whose specific outcome is the progression of a cardiac muscle cell over time, from its formation to the mature state.

Genes whose perturbation gives this phenotype (1):
- flncb (filamin C, gamma b (actin binding protein 280)): (disrupted) WT + MO2-flncb + MO4-tp53 ZDB-PUB-161224-6

Further genes annotated to more specific terms (5):
- cmlc1 (cardiac myosin light chain-1)
- gjd6 (gap junction protein delta 6)
- smyd1b (SET and MYND domain containing 1b)
- tnnc1a (troponin C type 1a (slow))
- ttn.2 (titin, tandem duplicate 2)

Identifier: GO:0055013
Synonyms: cardiac muscle fiber development; cardiac muscle fibre development; cardiomyocyte cell development; heart muscle cell development
Parent terms: is a striated muscle cell development; is a cardiac cell development; part of cardiac muscle cell differentiation
Child terms with annotated genes: cardiac myofibril assembly (5); ventricular cardiac muscle cell development (3)
